Organism: Homo sapiens
Source: Enrichr library Azimuth 2023
Set type: marker genes of a cell type
Resource: https://azimuth.hubmapconsortium.org/

Genes (9):
CENPW, CKS1B, DHFR, EIF1AX, EMP2, LSM3, MRPL14, PRC1, UBE2C

Gene list: Lung V2 (HLCA)-ann Finest level-AT2 Proliferating
